# central nervous system formation

Organism: Sus scrofa
Source: Gene Ontology annotations
Aspect: biological process
Evidence codes: IEA electronic annotation

The process that gives rise to the central nervous system. This process pertains to the initial formation of a structure from unspecified parts. The central nervous system is the core nervous system that serves an integrating and coordinating function. In vertebrates it consists of the brain, spinal cord and spinal nerves. In those invertebrates with a central nervous system it typically consists of a brain, cerebral ganglia and a nerve cord.

Genes annotated directly (2):
- SPTBN1 (spectrin beta, non-erythrocytic 1): involved in, IEA
- TIGD5 (tigger transposable element derived 5): involved in, IEA

Identifier: GO:0021556
Parent terms: is a anatomical structure formation involved in morphogenesis; part of central nervous system morphogenesis
